Organism: Homo sapiens
Source: miEAA, miRPathDB GO Biological process mature

microRNAs (3):
hsa-miR-9-5p, hsa-miR-205-5p, hsa-miR-200b-3p

microRNA set: regulation of platelet-derived growth factor receptor signaling pathway
